Organism: Canis lupus familiaris
Source: Gene Ontology annotations
Aspect: biological process
Evidence codes: IEA electronic annotation

Genes annotated directly (1):
- CGAS (cyclic GMP-AMP synthase): involved in, IEA

GO term: cGAS/STING signaling pathway
The series of molecular signals initiated by the binding of a double-stranded DNA or RNA from another organism to cytosolic cyclic GMP-AMP (cGAMP) synthase (cGAS) that activates innate immune responses through production of the second messenger cGAMP, which activates the adaptor STING.
Identifier: GO:0140896
Parent terms: is a cytoplasmic pattern recognition receptor signaling pathway
